Organism: Homo sapiens
Source: Probes & Drugs

Targets (9):
- ALDH1A1 (aldehyde dehydrogenase 1 family member A1): biochemical pActivity 4.47
- ALOX15 (arachidonate 15-lipoxygenase): biochemical pActivity 4.6
- CYP3A4 (cytochrome P450 family 3 subfamily A member 4): biochemical pActivity 5.4
- KDM4E (lysine demethylase 4E): biochemical pActivity 4.7
- KMT2A (lysine methyltransferase 2A): biochemical pActivity 4.55
- LMNA (lamin A/C): biochemical pActivity 4.62
- MAPT (microtubule associated protein tau): biochemical pActivity 4.65
- MEN1 (menin 1): biochemical pActivity 4.55
- PMP22 (peripheral myelin protein 22): biochemical pActivity 4.27

Compound: MELPHALAN
